# MZT2A

Organism: Homo sapiens
Source: miEAA, NPInter mature

microRNAs (6):
hsa-miR-199a-5p, hsa-miR-199b-5p, hsa-miR-204-3p, hsa-miR-211-3p, hsa-miR-3129-5p, hsa-miR-324-3p
